# hereditary systemic amyloidosis 2

Organism: Rattus norvegicus
Source: Alliance of Genome Resources disease annotations
Evidence codes: IEA electronic annotation

An amyloidosis that is characterized by the abnormal deposition of amyloid proteins that is located in the visceral organs, primarily the kidneys.

Associated genes (5):
- Fga (fibrinogen alpha chain): implicated via orthology, IEA based on FGA (Hsa)
- Lyz2 (lysozyme 2): implicated via orthology, IEA based on LYZ (Hsa)
- RGD1306474 (similar to RIKEN cDNA 9530003J23): implicated via orthology, IEA based on LYZ (Hsa)
- Lyc2 (lysozyme C type 2): implicated via orthology, IEA based on LYZ (Hsa)
- B2m (beta-2 microglobulin): implicated via orthology, IEA based on B2M (Hsa)

Identifier: DOID:0050636
Synonyms: AMYLD2; amyloidosis 8; amyloidosis VIII; familial renal amyloidosis; familial visceral amyloidosis; FAMILIAL VISCERAL AMYLOIDOSIS, OSTERTAG TYPE
Parent terms: is a autosomal dominant disease; is a Familial Amyloidosis
